Organism: Homo sapiens
Source: miEAA, GO Annotations indirect mature

microRNAs (125):
- hsa-miR-122-5p
- hsa-miR-1225-3p
- hsa-miR-1233-3p
- hsa-miR-1247-3p
- hsa-miR-1266-5p
- hsa-miR-1267
- hsa-miR-1285-5p
- hsa-miR-1296-5p
- hsa-miR-1297
- hsa-miR-1304-3p
- hsa-miR-143-5p
- hsa-miR-144-3p
- hsa-miR-148b-5p
- hsa-miR-155-5p
- hsa-miR-16-1-3p
- hsa-miR-1827
- hsa-miR-192-5p
- hsa-miR-193b-3p
- hsa-miR-1976
- hsa-miR-203a-3p
- hsa-miR-20a-3p
- hsa-miR-215-5p
- hsa-miR-216a-5p
- hsa-miR-24-3p
- hsa-miR-2467-3p
- hsa-miR-26a-5p
- hsa-miR-26b-5p
- hsa-miR-2909
- hsa-miR-3120-5p
- hsa-miR-3135b
- hsa-miR-3136-5p
- hsa-miR-3160-3p
- hsa-miR-34b-3p
- hsa-miR-3606-3p
- hsa-miR-3613-3p
- hsa-miR-3614-5p
- hsa-miR-3652
- hsa-miR-3658
- hsa-miR-3664-3p
- hsa-miR-3664-5p
- hsa-miR-367-5p
- hsa-miR-3677-5p
- hsa-miR-371b-5p
- hsa-miR-373-5p
- hsa-miR-374a-5p
- hsa-miR-377-5p
- hsa-miR-4257
- hsa-miR-4266
- hsa-miR-4277
- hsa-miR-4279
- hsa-miR-4284
- hsa-miR-4320
- hsa-miR-4423-5p
- hsa-miR-4430
- hsa-miR-4439
- hsa-miR-4453
- hsa-miR-4460
- hsa-miR-4465
- hsa-miR-4487
- hsa-miR-4512
- hsa-miR-4518
- hsa-miR-4538
- hsa-miR-455-3p
- hsa-miR-4637
- hsa-miR-4639-3p
- hsa-miR-4683
- hsa-miR-4695-5p
- hsa-miR-4711-3p
- hsa-miR-4722-3p
- hsa-miR-4722-5p
- hsa-miR-4727-3p
- hsa-miR-4762-5p
- hsa-miR-4768-3p
- hsa-miR-4779
- hsa-miR-504-3p
- hsa-miR-510-5p
- hsa-miR-512-5p
- hsa-miR-513a-3p
- hsa-miR-513c-3p
- hsa-miR-5186
- hsa-miR-544a
- hsa-miR-5579-3p
- hsa-miR-558
- hsa-miR-5680
- hsa-miR-5693
- hsa-miR-5698
- hsa-miR-574-5p
- hsa-miR-584-3p
- hsa-miR-6086
- hsa-miR-616-5p
- hsa-miR-6499-3p
- hsa-miR-6499-5p
- hsa-miR-6500-3p
- hsa-miR-6501-5p
- hsa-miR-6513-3p
- hsa-miR-6516-5p
- hsa-miR-665
- hsa-miR-6727-3p
- hsa-miR-6747-3p
- hsa-miR-6750-3p
- hsa-miR-6781-5p
- hsa-miR-6791-3p
- hsa-miR-6794-3p
- hsa-miR-6807-5p
- hsa-miR-6808-5p
- hsa-miR-6828-5p
- hsa-miR-6829-3p
- hsa-miR-6840-3p
- hsa-miR-6867-5p
- hsa-miR-6874-3p
- hsa-miR-6888-3p
- hsa-miR-6888-5p
- hsa-miR-6893-5p
- hsa-miR-6894-5p
- hsa-miR-6895-5p
- hsa-miR-7160-3p
- hsa-miR-744-3p
- hsa-miR-7856-5p
- hsa-miR-8062
- hsa-miR-888-5p
- hsa-miR-892a
- hsa-miR-935
- hsa-miR-940
- hsa-miR-943
- hsa-miR-99a-5p

microRNA set: MutLbeta complex binding (GO:0032406)
